inhibited
Homo sapiens, Harmonizome dataset GeneRIF Biological Term Annotations

Set type: biological term
Association: gene-biological term associations from literature-supported statements describing functions of genes
Measurement: association by literature curation

Genes (1383):
MIR340, WNK1, ABCB11, FYN, MET, DEGS1, MST1R, PRKACA, ESR2, TUBB3, DGAT2, FOXO1, MYD88, PLAU, DDR2, MIR342, PTGS2, AGT, SFTPD, TFAM, LEPR, TRIM44, IKBKG, FGFR2, BRMS1,
ANKRD13A, FPR2, CLTA, RAP1A, HSPB1, CLIC5, MIR141, PTPN13, SERPINH1, TNF, INHBA, HEXIM1, ELANE, GJB5, CXCR3, HMOX1, CCN1, MFSD12, TNFRSF17, SPINT1, MIR181B1, HRH2, APEX1, PRLR, SMARCB1,
XRN2, GZMB, PEA15, EDN2, HIPK2, AQP3, CTSD, HTR1A, NUP62, SNCA, BMI1, DIAPH1, ESR1, PDGFRB, TNFRSF9, AKT3, CYP24A1, RPS6KA1, FAM110B, CACNA2D1, BMP2, HTRA2, IDO1, LY96, TRPM8,
TNNI3K, BCOR, ROCK1, TRPC3, LDHB, FHL2, CCNT1, PAPPA, HSPB2, SNAI2, PRKCI, IL2RB, PDE4A, ELK3, TYMS, AGAP1, RUNX1, CSNK1E, DEFB103B, RHOB, FBXW7, JAK3, SH2D4A, NOG, SLCO1B3,
REST, MIR27A, GPC3, EIF4G2, MIR31, MIR302A, MIR506, PI4KB, IRAK4, MIR155, CAND1, PTGER2, BMP6, YBX1, BRAF, MGLL, RASGRP3, STAT5B, MAP3K1, NSD2, MIR22, MAPK14, PLG, SLC12A5, WNK4,
PTGES, CLCN3, NCOA1, MUC2, CYP1A1, MIR375, EGR1, HES1, MKI67, LDHA, TIAM1, RAB11A, P2RY12, IFNA1, NFKBIA, DVL1, NFATC2, ITGB1, SLC9A3, SOCS3, BHLHE40, PLAC8, KCNK3, SLC7A2, ADIPOQ,
PTEN, RYR2, MAP3K5, TYR, PON1, TGM2, CYP3A4, MIR130A, BID, MIRLET7G, POLA1, TAC3, KDR, TFRC, SLC29A1, TWIST1, IRS1, EGLN3, SPRY4, RHEB, HSPD1, CD36, MIR329-1, HAS2, CD209,
HABP4, TXN2, TSC1, TIRAP, TGFB3, CSF2, GATA1, IFITM2, DDIT3, BSG, COL4A1, LRP5, MMP1, IRF3, IL18, TCF7, TOP2A, CDH1, SRP72, NEDD8, SUV39H1, CRYAA, IL12B, HRH1, FCGR3A,
TRAF2, JUP, SLC12A7, MAP3K7, E2F1, DNMT1, HSD11B2, MIR4782, AJUBA, ADAMTS2, PRKCA, COL18A1, NR1I2, F11, EDNRB, MAP3K8, LZTS1, ACTR1B, ASIC5, MIR182, SOX2, KLK12, CASP9, KCND3, ABL1,
SEMA3G, TNFSF14, TRIM35, KLK3, PDGFB, WASL, CYP2C19, STC1, KIT, TP73, MMP9, CXCR2, HAMP, WWOX, TNFRSF10C, SLAMF1, ABCG2, PIAS1, CLIP1, CRH, FURIN, HLA-B, GAS6, CBX3, LAIR1,
ACAN, MIR21, CASR, YWHAZ, ITGA2, C4B, STIL, JAG1, PROCR, SRF, ATM, ADAP1, P2RX4, PEBP1, PPP5C, VASH1, PLAUR, MTM1, PA2G4, LATS2, API5, POU5F1, LNX1, MIR1290, PLA2G2A,
ZNF552, ELAVL1, OAZ1, SERPINA1, FASLG, CREB3, TRIM29, ZSCAN16, KCNQ4, ZG16B, EIF2S1, TNFRSF10A, CUL5, DRD4, PLD2, HDAC1, NUCLEOLIN, ITGA5, CRK, MX1, NID2, TIMP3, MIRLET7C, MIF, IL2,
MIR34A, IL6, GLS2, TCP10L, NDRG4, TIMP2, PRDX1, AXL, MAPK7, CDKN1A, FASN, FGFR1, CD27, ODC1, BAG1, IL13, P2RX7, TNFRSF10D, PXDN, FHIT, TGFBI, SMAD9, MMP11, MIR133B, CD40,
IL5, ORAI2, MAD1L1, GABARAP, APOA1, CXCL11, ASMT, KCNMA1, MIR16-1, ATF1, NUMB, PTPRG, PIGR, PDE1C, ERBB3, BCL2L1, PANX1, PTPRO, KCTD10, GSK3B, EDN1, CAMKK2, TCL1A, TSC2, MASP2,
ST14, CFL1, PCNA, FOXO3, CRHR2, MIR146A, HBG1, AMD1, RASSF1, FN1, SOST, HPX, PHLPP1, BACE1, LIF, CLIC2, PAWR, WARS1, ABCB1, LAT, PGLYRP1, MIR25, TLR9, EIF2AK3, NAMPT,
CALCA, PRKAB1, AKT2, SMAD4, IFNL1, MAN2B2, LYZ, RAD51, CASP8, TOP1, LEF1, CRP, KLRB1, PIN1, SLCO1A2, PDX1, AXIN1, PPP3CB, A2M, IGF2BP1, MGAT5, CCNB1, MTBP, HEPACAM, RBX1,
PDCD1, NQO1, MIR622, LRP6, EFEMP1, WNT1, PPM1D, PIK3CB, PTHLH, BIN1, AOC3, RPL5, FCGR2A, WEE1, TLR2, MYC, ITGB2, AQP9, CACNA1A, VPS35, APBB1, DYRK1A, MBL2, GH1, MIR148A,
PUM2, TMPRSS2, HGF, AURKA, FUT4, HLA-G, BBC3, TYMP, SUFU, CCL5, MYT1L, KPNB1, SLC8A1, DVL2, CDH5, ERVW-1, GSN, BIRC2, TNFAIP1, DEK, RPS6KB1, RHOC, MIR26A1, DNMT3A, ACBD3,
MIR224, CEACAM6, PTPRS, CLU, NRDC, THBD, GMNN, RBM5, LEP, MTNR1B, PARP1, SS18L1, CD207, ADORA1, TAGLN, BTLA, LIG1, PTH1R, RBP4, ERLEC1, CNR2, ETS1, CTLA4, SLC9A1, MMP14,
ACHE, PPP1R13L, MIR99A, SFTPA1, MMP8, TICAM1, ALDH1A1, ADAMTS4, ADAMTS1, SERPINA4, SELE, TP53BP1, ADAM17, ITCH, THBS2, MTOR, CCL2, NR3C1, RHOBTB2, NFE2L2, DSG1, SLC2A1, TSHR, HYAL1, FGF1,
SLC6A3, TLR4, AQP7, MIR196B, ABCC1, EPHA1, RB1, RUNX2, TFAP2C, PDIA3, ABCC4, IFIT1, PER2, HBEGF, ERG, PLK1, SUMF2, HAVCR2, AGO1, RETN, POLR1H, WNT5A, HDAC2, PIK3CA, IL4,
PRKCH, RUNX3, PGGT1B, MAFIP, CAPN1, SMN2, PRKDC, BMP4, NSD1, TP63, KMT5A, PAX3, MAP4K4, IGFBP2, MIR23B, IFITM3, HSF1, DRD3, IL1B, NCOA2, CDKN1B, H2AX, BCL2L14, THRB, ECRG4,
PPARG, ACTN4, CCNA2, LRPAP1, MCL1, HSPA4, LCK, SLC1A5, SLC5A5, NCAM1, CA9, BMAL2, PPP1R3A, KIF2A, CMKLR2, CAST, ORAI1, ISG20, DDAH1, PRPF8, MAVS, ISG15, BSN, PKD1, STAT6,
MIR134, FKBP4, RPL11, PIAS4, PLSCR1, PCSK9, GRM5, NAT1, CFTR, NCF1, SP3, IL17RA, ANXA3, RPS6KA5, XPO1, C5AR1, MFN2, CCL26, MTNR1A, DDB1, PXN, DAO, TERF2, DMAP1, LTF,
DUSP1, HTR7, CLIC1, MIR143, CD14, FOXM1, RANBP2, SLC12A3, SFRP1, CTNNB1, VPS29, SLC22A8, HPSE, GNA15, DKK1, EVA1A, SLC5A2, PIK3R1, SPOP, SET, CHUK, SIRT1, PIK3R3, IL2RA, MIR892A,
LDLR, AICDA, KLRK1, CDKN2A, PRKCZ, CTSB, PLCG1, PKD2, TRIOBP, PTK6, ADRA2A, WWP1, WRN, DMP1, DHRS2, NOL3, MIRLET7B, PFN1, PPARA, ARID3A, EIF2AK2, NAPEPLD, BCR, LIN28A, CYP2A6,
APP, XDH, IFNG, CASP1, VCAM1, OLR1, NFATC1, MIR181C, BMPR1A, TXNRD1, PIR, CREBBP, SLIT3, APOBEC3G, KCNH2, VPS26A, NFE2, PTPN22, SERPINB9, ATP1A2, CD59, MIR133A1, SRC, MANF, MIR18A,
FKBP8, MIR574, CEBPB, CABYR, IFI16, SRP68, TAC1, CYP27A1, DEFB4A, COL1A2, FOXA2, TBC1D1, PREX2, IL32, PLAT, GATA3, CRYM, HSP90AA1, RPL30, THBS1, STK3, RBFOX1, MIR124-1, SUMO1, DGAT1,
CD40LG, APOB, IL12A, INS, PROC, DRD2, SLC4A4, CUL4A, IL6R, SOD2, OSTF1, ICOS, PTGS1, FOXP3, PSIP1, C1QA, ABCC8, AURKB, MIR376B, PRKD1, LZTFL1, F2RL1, RXRA, HDGF, MAP2K1,
MIR98, SKP2, FGF2, CLOCK, CHST11, E2F6, SUOX, FBLN7, RPS6KA3, CX3CR1, TNFRSF11A, MIR125B1, SHANK2, VAMP7, PAK4, ITGAV, GP1BA, CIAPIN1, ANKRD13B, MIR7-1, ANKRD13D, ADM, OTX2, ASH2L, ERN1,
BCL2L11, PF4, COL3A1, TYK2, USP48, MT1F, MIR152, TBK1, TCF3, JUN, BIRC5, SFTPB, PPP2R1B, CDK5, RIGI, TNFSF11, GM2A, LST1, NOTCH1, GJB2, NOS2, PRDX3, ARHGEF7, AKR1B10, ADAMTS5,
IL1A, TOX4, HTR2A, LSINCT5, SNAP23, WDR77, ID1, CMTM8, OS9, LILRB3, ERBB2, MED12, ICAM1, IL26, MIR17, CHGA, PRDX2, HABP2, LAMC1, CYP2J2, LRP1, KDM3A, TMEM67, EP300, RPA1,
POR, IKBKE, CSAD, VPS4B, TNFRSF10B, APOH, BAD, DPYD, TNFSF12, MIR573, MAPK8, TLCD3A, CXCL9, IGF1, TACSTD2, SLPI, CD300A, TNFRSF13B, PPARD, RALBP1, BMP7, MIR10A, VTN, ILK, SCX,
SMPD3, HDAC8, ITGA2B, MIR489, DIABLO, MIR145, ITGA6, DPYSL2, XRCC6, P2RY1, SYNCRIP, ITGB4, TPT1, JAK2, LAMA3, ZFP36, ARHGDIB, CDC42, ARNT, SCUBE3, RCAN1, DICER1, DCN, NR0B2, EHMT2,
EWSR1, TNFRSF1A, CTTN, SELP, ZBTB7A, ACVR1, AJAP1, CA2, TFPI, BCHE, CCL11, ETV1, SLC12A2, NFKB1, PHLDA1, EEF1A1, ITGA4, WNK3, TRPM2, PBLD, IGFBP5, YAP1, ADORA2A, EGFR, TRIM17,
MAPK9, CRKL, TLR6, TIMP1, MCAM, CXCR4, FOXC2, TRIM24, POLR1A, DEPTOR, S100A1, SMAD2, CBL, EFNA1, CNMD, TRPM3, HLA-DRA, KPNA2, SF1, PRRX2, TMBIM4, BAIAP2, ACAT1, ADAMTS13, ENOX2,
LAMB3, TNKS, IRAK1, SUPT6H, CPD, NUP214, FHL3, IKBKB, AGTR1, MIR17HG, SPHK1, EPHB4, CASP3, IL20RA, SMAD7, PIK3CG, ACE2, TP53, PEX16, H4C16, RASGRF1, RGS13, F2R, ITPR1, FLT1,
CHRNA7, GBF1, IL4R, CDK2, ULK1, APOC3, EREG, FOSB, MUC3A, CPB2, KAT5, BCL2, IL17RD, SP1, MDM4, GATA6, HSBP1, PEBP4, PPP2R1A, NOTCH4, UGT2B17, CUX1, CAPG, SERPINB5, MCM6,
DCAF1, IGFBP1, AGTR2, TRIM22, TLR1, AKAP13, MAPK3, C3, HTR3A, ADCY6, MST1, ARRB1, IRF7, SCT, PDE5A, SERPINF1, MIR497, SHH, NTN1, HDAC6, SELL, RAC1, IGFBP6, TEAD4, BDKRB1,
FCGR2B, WWTR1, KIF11, CCNY, CX3CL1, BACE2, MAP3K14, IL17F, TBC1D5, PMAIP1, MYL2, MIR203A, CAT, CLDN4, KCNK2, PDPK1, MEF2A, GLI1, MASP1, KMT2A, TCF4, CDK16, EPHB2, FUT6, CDK7,
DPP4, KLRG1, MAOB, OGT, ZYX, CSNK2A1, MMP2, DGKE, PTBP1, OTUB1, PPP1R1B, MDM2, BAK1, BMP1, GDF6, CSF2RA, TGFB2, CTNND1, CREB1, DEFB103A, SLC22A12, SLC22A9, SYK, XIAP, DLL1,
PRKCB, SAMHD1, ATR, TCF7L2, KLF4, DHCR24, ORAI3, UBE2I, GADD45G, CHEK2, NODAL, CDK2AP1, LGALS3, TRAF3, CCNE2, MAP2K4, CAV1, TLR3, ALCAM, RANBP9, IL4I1, IL7R, USP14, SLC22A2, F7,
UNG, MAD2L1, ITGB3, FGFR3, TNFSF10, LAMC2, BIRC3, CYP27B1, EID1, NPM1, LGR5, PRL, RICTOR, VASP, SLC36A1, CEACAM3, ARRB2, EIF5A2, WNT3A, MYCN, ILRUN, VEGFA, SMAD5, SOCS1, EGF,
CCN3, MUC4, GLI3, VWF, RFC1, TUBA1B, SIRT2, MIR100, AKAP1, TSPYL2, PAX6, PTPN1, NCOA3, KLKB1, BAX, CLIC4, RAF1, HMGB1, ADRA2B, DNM1L, VAMP2, PRKAA1, PRKCE, ITK, IL10,
CTCFL, AGO2, TEK, KDM1A, SNRNP200, MMP3, CLEC2D, ELK1, NEWENTRY, MIR96, FAS, VCL, RARRES1, HUWE1, DSG3, AANAT, SATB1, MIR223, CDK4, RHOA, SETDB1, PRG2, SCNN1A, CMTM5, MUC1,
PFKL, RET, MIR185, SOX17, MAPK11, RRP8, DNMT3B, NR1H2, CD47, SREBF1, SLCO2B1, RIT1, CCL17, POLI, CTSG, ATXN3, ITGAM, ASH1L, CYP19A1, CHRM1, GPR32, TBC1D7, KCNJ2, AIRE, AR,
CCR3, NOX4, HSD11B1, DLX4, AMELX, RTCB, DNM1, STAT3, CDK9, PRKG1, KRAS, MAX, CKAP5, ATG2B, VPS4A, G3BP1, APC, STK4, DACH1, WNT2, IGF1R, CYP1B1, IGFBP3, PPP1R1C, FGF10,
IL6ST, CXCL12, SLIT1, CNR1, SMAD3, MUC5AC, SLC12A6, KDM2A, RORA, ALPL, PDCD1LG2, ACTC1, POGLUT1, AGER, TERT, MIR193B, NHERF1, NOTCH2, PTX3, DEFA1, TNK2, HYOU1, MIR15A, MIR200C, CSE1L,
TNFRSF11B, SLC22A6, S100A9, PCBP2, STAT1, PTK2, PML, DCTPP1, PDGFRA, EPHA2, JMJD6, IDO2, MGMT, MAPT, HPN, MFN1, IL16, UHRF1, MIR19B1, SENP2, NFKB2, YY1, VAV1, POU5F1P4, CASP14,
ALOX5, BRCA1, FAU, FABP3, COL1A1, SFTPC, F2, PDE4B, CCND3, NDRG1, SEC16B, TOP2B, MAN2B1, ONECUT1, OPRM1, LRRK2, MTRR, CD274, CHEK1, ANGPTL4, STK11, SLC22A1, ZAP70, DIXDC1, TBX20,
BCL2L12, OAS1, CP, MTMR6, LRIG3, RSAD2, ANGPTL3, EZH2, SMAD1, STAT5A, SEC16A, TNFRSF1B, RPL29, KIF1C, NOS1, ABCA1, NRAS, IL22, ADORA2B, CEBPA, CD70, PRKCD, BCLAF1, JAK1, HSP90B1,
KIF20A, CDH3, MAPK1, IRF5, PRKD3, MIR205, LGALS9, VIM, TXN, NOX1, CCR5, SULT2B1, IL11, TNFRSF4, SLCO1B1, CXCL10, CENPB, CRYAB, TNFSF13B, SERPINA12, HOPX, SLC16A1, C5, ANK1, PTPN11,
ATP2C1, POLR2A, TNC, CXCL8, CIDEA, F3, MIR126, TGFB1, MAOA, STMN1, GHRL, GDF5, SLC12A1, GUCY2C, CD55, RELA, CIP2A, LRRC4, XAF1, NLRP3, TRPM7, NGF, MITF, HNRNPC, LACRT,
SAA1, AKT1, PDCD6IP, NMRAL1, TRIB3, MED25, SLC12A4, IL17A, SETD2, IFNB1, MBP, SERPINE1, FLOT1, PTPRC, MYBPH, GRB2, HRAS, LPL, PTGIS, STIM1, NME1, DLL4, DUSP6, CFLAR, TRAF6,
CYP2E1, TBX21, SELENBP1, POLRMT, AHR, BECN1, CAMP, CCND1, PTPN12, DCD, FLT3, IL10RB, NF2, HIF1A, NRIP1, SLIT2, IL17RC, CD44, TNFSF4, OPTN, ITGB5, NLRC3, UCN, HES5, SPP1,
NID1, SLC40A1, STRAP, NELFE, BST2, DKK3, APBA1, PLD1
